# familial temporal lobe epilepsy 7

Organism: Xenopus laevis
Source: Alliance of Genome Resources disease annotations
Evidence codes: IEA electronic annotation

A temporal lobe epilepsy characterized by autosomal dominant inheritance of focal seizures with prominent auditory symptoms and that has material basis in heterozygous mutation in the RELN gene on chromosome 7q22.

Associated genes (1):
- reln.L (reelin L homeolog): implicated via orthology, IEA based on RELN (Hsa)

Identifier: DOID:0060751
Synonyms: ETL7
Parent terms: is a autosomal dominant disease; is a temporal lobe epilepsy
